ovarian basement membrane
Drosophila melanogaster, FlyBase phenotype annotations (phenotypic class, or the anatomical structure affected)

An acellular membrane some 50 micrometers thick that is attached to the surface of the terminal filament, the germarium, and all developing egg chambers. The ovarian sheath sits on top (outside) of this.

Identifier: FBbt:00004899
Synonyms: tunica propria
Parent terms: is a acellular anatomical structure; is a female-specific anatomical entity; part of ovariole

Genes whose perturbation gives this phenotype (5):
- Chsy (Chondroitin sulfate synthase): Chsy<2> PMID:37694610
- Col4a1 (Collagen type IV alpha 1): Col4a1<DTS-L3> (heat sensitive) PMID:22037604
- Rab8 (Rab8): Rab8<1> (oogenesis, somatic clone) PMID:28228250
- Stat92E (Signal-transducer and activator of transcription protein at 92E): Stat92E<j6C8> (cell non-autonomous, somatic clone) PMID:16198292
- strat (stratum): strat<MF13> (oogenesis, progressive, somatic clone) PMID:28228250; strat<MC2> (oogenesis, progressive, somatic clone) PMID:28228250; strat<MC1> (oogenesis, somatic clone) PMID:28228250; 1 more
